Organism: Homo sapiens
Source: Rat Genome Database disease ontology annotations
Evidence codes: IAGP association of genotype and phenotype

Genes annotated directly (1):
- THSD4 (thrombospondin type 1 domain containing 4): IAGP from ClinVar; IAGP from OMIM; IAGP from ClinVar PMID:25741868

Disease: Familial Thoracic Aortic Aneurysm 12
A familial thoracic aortic aneurysm caused by heterozygous mutation in the THSD4 gene on chromosome 15q23.
Identifier: DOID:9008628
Synonyms: AAT12; THSD4-RELATED CONDITION
Parent terms: is a thoracic aortic aneurysm
